Organism: Schizosaccharomyces pombe
Source: Gene Ontology annotations
Aspect: biological process
Evidence codes: IBA biological aspect of ancestor; IMP mutant phenotype

Genes annotated directly (1):
- cdc25 (protein tyrosine phosphatase Cdc25): involved in, IMP PMID:25492408; IBA

GO term: positive regulation of G2/MI transition of meiotic cell cycle
Any signaling pathway that activates or increases the activity of a cell cycle cyclin-dependent protein kinase to modulate the switch from G2 phase to MI phase of the meiotic cell cycle.
Identifier: GO:0110032
Parent terms: is a regulation of G2/MI transition of meiotic cell cycle; is a positive regulation of meiotic cell cycle phase transition; is a positive regulation of cell cycle G2/M phase transition
Regulates: positively regulates G2/MI transition of meiotic cell cycle
